# negative regulation of insulin secretion involved in cellular response to glucose stimulus

Organism: Macaca mulatta
Source: Gene Ontology annotations
Aspect: biological process
Evidence codes: IEA electronic annotation

Any process that decreases the frequency, rate or extent of the regulated release of insulin that contributes to the response of a cell to glucose.

Genes annotated directly (2):
- ADRA2A (adrenoceptor alpha 2A): involved in, IEA
- KLF7 (KLF transcription factor 7): involved in, IEA

Identifier: GO:0061179
Synonyms: negative regulation of insulin secretion involved in cellular response to glucose
Parent terms: is a negative regulation of insulin secretion; is a negative regulation of response to stimulus; is a regulation of insulin secretion involved in cellular response to glucose stimulus
Regulates: negatively regulates insulin secretion involved in cellular response to glucose stimulus
